# AMD1

Organism: Homo sapiens
Source: Enrichr library BioPlex 2017
Set type: proteins that physically interact with the named protein or belong to its complex
Resource: http://bioplex.hms.harvard.edu/

Genes (24):
ADCYAP1 BMP15 BMP7 CCDC120 CLEC11A DKKL1 DNASE2B DOK3 FBXO4 GLTP HDAC11 KPTN MISP POLR2M POMC POP4 PRELP PTH2 RTBDN SHC1 SHC4 SNX21 SSX2 TCF25
